Organism: Mus musculus
Source: miEAA, GO Annotations indirect mature

microRNAs (7):
- mmu-miR-145a-5p
- mmu-miR-190a-5p
- mmu-miR-344b-3p
- mmu-miR-465a-5p
- mmu-miR-465b-5p
- mmu-miR-465c-5p
- mmu-miR-712-5p

microRNA set: female courtship behavior (GO:0008050)
